Organism: Caenorhabditis elegans
Source: Gene Ontology annotations
Aspect: biological process
Evidence codes: IEA electronic annotation

Genes annotated directly: involved in, IEA (5):
daf-11, egl-19, gcy-29, gcy-8, unc-2

Further genes annotated to more specific terms (35):
atx-2 F57C9.6 gcy-18 gcy-23 glr-3 goa-1 gpa-3 lite-1 lov-1 mec-1 mec-10 mec-12 mec-14 mec-15 mec-18 mec-2 mec-4 mec-6 mec-7 mec-9 nmur-3 npr-3 odr-1 pde-1 pde-2
pde-3 pde-5 pezo-1 pkd-2 sel-12 sro-1 tax-4 tbg-1 ZK813.5 zyg-1

GO term: detection of external stimulus
The series of events in which an external stimulus is received by a cell and converted into a molecular signal.
Identifier: GO:0009581
Parent terms: is a response to external stimulus; is a detection of stimulus
Child terms with annotated genes: detection of light stimulus (14); detection of temperature stimulus (9); detection of mechanical stimulus (14)
